# GOBP_REGULATION_OF_PHAGOCYTOSIS

Organism: Homo sapiens
Source: MSigDB 2026.2.Hs, GO biological process

regulation of phagocytosis

Members (101):
FCGR1A, IL2RG, CAMK1D, LYAR, GAS6, FCGR2A, RAP1A, CD300LF, FCGR1BP, PLCG2, TLR2, FGR, ARAP1, ITGA2, RACK1, RAB27A, C3, CCL2, C4B, SYT11, RAB31, ALOX15, CYBA, APPL2, PTPRJ,
C2, HMGB1, MIR181B1, PLA2G5, SIRPA, SLC11A1, DOCK2, SFTPD, COLEC10, CD300A, ITGAV, MIR17, CALR, PRKACA, SPACA3, STAT3, SYK, STAP1, FCGR2B, PTPRC, ADIPOQ, CLEC7A, SOD1, CD47, COLEC11,
DYSF, MYO18A, PLSCR1, MIR183, FCN1, CFB, CSK, MERTK, SYT7, HCK, BTK, PYCARD, CFP, FPR2, TUB, MBL2, F2RL1, FCN2, NCKAP1L, GATA2, ANO6, APPL1, IFNG, MASP1, IL15RA,
TREM2, AZU1, TULP1, MIR20A, SIRPB1, APOA2, SPHK1, ABCA7, SIRPG, MASP2, IL15, APOA1, SCARB1, FCGR2C, PRTN3, AHSG, LETMD1, CD5L, C4A, LMAN2, PIP4P2, SNX3, TGM2, IL2RB, TGFB1,
FCN3

Exact source: GO:0050764
